# Retinoschisis_Retina_GSE5581

Organism: Homo sapiens
Source: Harmonizome dataset GEO Signatures of Differentially Expressed Genes for Diseases
Set type: disease perturbation
Association: gene-disease associations by differential expression of gene following disease perturbation
Measurement: gene expression by microarray

Increased expression (300):
ACRV1, CEP350, XKR6, PRKACA, C19orf12, TREML1, SSTR2, IHH, N4BP1, LRRIQ4, NSFL1C, UCP3, C19orf53, PIGS, TCAP, HLA-DQA1, KCNMB1, PPP1R15B, SNX29, ARHGDIB, ASB17, OVCA2, RFX2, SNAI1, CNTNAP1,
PLP2, ATOH8, KAZALD1, CPNE2, TLR3, IGSF6, PARP3, AFP, MAPK11, ADAMTS8, IL13RA2, P2RX3, CHRD, PRMT2IP, COL7A1, PIM2, IRF9, EDN3, CACNA1A, SASH3, LHX4, SHMT2, PNPT1, STAR, CLDN19,
COL11A2, MYO19, FLT4, ABHD14B, TRMT10B, CACNA1C, CNP, FEM1A, VWA8, NIN, ADAM18, SLC10A6, RAB5C, DLX6, AQP8, SORCS3, SLC14A2, EGF, APOA5, SLC52A3, PYCR2, BRDT, HLA-DRB5, MC5R, GREB1,
BLOC1S3, KIF4A, ARHGAP4, CPA3, FGF10, TTC36, TAF5L, FSIP1, RGS14, LHX6, SLC40A1, GBP4, TNFRSF1A, ACTL7B, OR51B6, MAGEB1, TRIM10, PARD3B, BRD8, PDZK1IP1, TULP3, GPATCH4, NFIB, MTRR, NFIX,
ZBTB16, AK5, LFNG, IMP4, PPIG, KDM3B, DDX19A, RANBP3, ATP1A3, OXSM, MVP, CAMK4, SPAG4, CGA, EEF1A2, PIP5K1B, RNF123, ACR, GNMT, HTATIP2, CYP2B6, FNDC7, CBL, ZBTB7B, CDC42EP5,
RANBP17, DNAJB6, NEUROD2, ZP1, INPP4A, C2CD3, BCL2L14, CARD14, SRPX2, SFXN2, CLCC1, POLR1H, CYP1B1, PTPRB, YWHAB, GABRP, CA9, PRSS42P, SLC46A1, TMEM144, TRPC7, ARRDC1, ZNF235, SCGB3A2, DUSP15,
SLAMF8, PDLIM1, FGF3, SETD6, PLEKHA4, PSENEN, ALDH7A1, SACK1H, KLK8, OR52A1, SMARCD3, RGN, SAE1, CLCNKA, RELA, TEAD1, CAPZA3, TLR5, CPE, ALB, AKIRIN2, DDC, GJA3, MASTL, LGI1,
HTT, FMO1, PLA2G2E, COX17, MRPL1, ELL, INSM2, MTOR, KRTAP4-3, BCAM, FA2H, OLFML2B, EVX2, SYP, RIBC2, PHF19, MMS22L, MRPL33, P2RY12, ATF7, LTF, ACOT12, SLC41A1, NEK2, FOXA3,
CADPS2, ZFP36L1, MED24, C21orf91, LSM12, PTPRU, SLC5A8, TMEM106C, RPP25, ORAI1, FANCG, TNRC6B, HOXD3, SYCP1, STARD6, CCN5, SLC25A14, IRAK4, KCNJ10, ASPH, SLAMF9, TWIST2, NCBP3, IL1B, MYO1D,
LGALS2, TIAM1, ANKRD27, ZBTB44, ACTC1, FGF1, C22orf23, IRAG1, CYB5R5, CR2, WNK1, LPP, SEC11A, SLC19A1, KCNAB3, FBXO4, UPB1, SNIP1, MIA2, GUCA2A, PARP14, MLLT11, MYBPC3, THEMIS2, CHIC1,
HES2, ELOVL7, WRNIP1, PLEKHA7, PAX5, HLX, LRBA, PPIF, PTK6, BPIFA2, TENM4, STARD5, TLCD2, ACOT11, GATM, CLNK, GNA15, CRISPLD1, PRUNE1, RIPK2, BUB3, CNN1, CHPT1, G6PC1, METTL5,
EFNA2, WDR74, TMEM150A, ANGPTL2, RSPH1, ELOVL3, AQP9, FASLG, ADORA2B, DRG2, TPRA1, MMP1, VAPB, SALL3, ARAP1, KCNJ8, EIF4EBP2, CD5, SLC25A42, SPRYD3, SYVN1, ADIPOR2, TFEC, ATP2A3, POLR2A

Decreased expression (300):
B3GNT4, PLEKHH1, ATM, AIM2, TLR4, CST11, XK, KIF21B, DSC3, KIF12, ARNT, WDR4, NDST4, EFNA1, RS1, MYO1C, GRM1, RPL37A, ALDH1B1, POPDC2, IFI35, SNTB1, IL33R, EFNB2, SEPTIN1,
NMRK1, MARCO, SEMA4B, MYL2, FTSJ3, PDCD1, HS3ST3B1, SLC5A11, ASB10, PTPN20, HTR2B, ADAMTS10, HSPA1L, ADARB2, FBLN7, TP73, IGFBP6, CYS1, ADRB3, TNFSF14, IKZF1, GRHL2, MUC13, SFRP1, ANGPT1,
CYP7A1, SERPINI2, PPIC, CCL20, PC, MYLK2, GRB10, USP13, SLC25A30, NMBR, FAM114A1, BATF, NME7, DEF8, CIITA, EHD2, FOSL1, CD84, EZH1, TNFAIP2, P2RX5, AKR1C4, HASPIN, PXN, OASL,
YKT6, FOXL1, TAP1, MCCC2, METRNL, RGS9, DYNC1LI1, SLPI, PFDN5, H2BC9, PTPRT, FZD1, GALNT4, EIF2AK1, PPT1, ACOT2, TESC, ATP6V1E1, RASAL3, DNM2, GRIN2A, FAM161A, LRRK1, NMT2, RENBP,
THRB, OR51B2, NCKAP1L, PIGR, KCNIP3, TOM1L1, MBD4, TRIM17, POMT2, RAB13, BEST2, SYT13, GUCY2D, ZNF394, NPY1R, ADAM33, CYP21A2, CLDN2, AIF1, OCSTAMP, CCNA2, SLURP1, KCND1, GKN2, MXD1,
VPS11, MSN, WDR5, TEKT1, CASTOR2, SHMT1, LIMS2, SACK1F, HOXA5, VSIR, STXBP4, SLC6A3, UCN3, HOXA13, PGLYRP2, EMCN, PCTP, CSRP1, PRDM5, MYF5, IL11RA, DSCAML1, EPB41L4A, DKKL1, NEURL1,
SLC25A25, SERINC4, NR1I3, TTC1, HMGXB4, MYH1, DLX3, S1PR4, STARD13, ZNF707, IL10RA, PEX19, IZUMO1R, P2RX7, BLK, AGTRAP, SERPIND1, ARX, RNF114, RNF19B, XCL1, TIMP2, IL18RAP, CSTPP1, CALHM2,
TREX2, SYTL4, ZNRF4, TNNC1, SLC6A2, ADAMTS7, CCKAR, SLC23A2, ARHGAP23, TIMP3, SLC46A2, CD2BP2, GAL, GJB2, ZNF565, CYP11A1, LAMC2, TFAP4, PHYHD1, ADAM12, GP2, CSRP3, DEPDC1, GAPDH, PPRC1,
TRIP13, SAA2-SAA4, PSAPL1, ITGA2B, SERPINC1, TSTD1, FHL5, GALNS, KLF5, HHAT, KRT31, AP1G1, TYW1, MYO5C, TWF1, COMP, IL17RA, NR0B1, EMILIN3, MEF2D, GLIS2, GFRA2, NPY2R, KCNJ12, ETV5,
RBBP4, RAD52, LMCD1, CHRM1, GTPBP2, SLC16A4, BAZ1B, HAUS8, SLC1A2, ZG16, ADRA2A, PLK1, CASP1, C5orf22, ALG12, CLEC3B, PDE4DIP, RCN3, INTS8, TRIM6, RAB37, MTMR3, FAM111A, SEMA3C, MYL4,
FCER1A, BCHE, PNOC, PIGM, SERPINF1, FMR1, PSMC5, MSGN1, PIGN, PCDHB4, BCAT1, P2RY1, SYT8, SIN3A, HOXA11, TPTE2, PFN3, GJB4, DRD3, TMEM40, IKBKE, DUS3L, FCAMR, SECTM1, NRG4,
ATXN7, ADRA2C, EEF1A1, HMGCR, PRRC1, TPCN2, ODF1, TRIM8, GATA5, RETNLB, FSHR, DCX, SH3D19, GNAQ, BLM, C2, CASQ1, TP53, FST, AKT2, NTN1, BTBD17, GNG2, TMEM106B, GP5

Study: GSE5581
Link: http://www.ncbi.nlm.nih.gov/geo/query/acc.cgi?acc=GSE5581
